Organism: Mus musculus
Source: DoRothEA, low-confidence levels D and E
Confidence scale: A (highest, curated) to E (lowest, predicted from motifs or co-expression)

Confidence E, positive mode of regulation (287):
Zfp60, Vps4b, Zkscan5, Kbtbd6, Primpol, Stxbp3, Slc25a24, Mterf1b, Kansl2, Skp2, Cwc22, Aggf1, Coil, Zfp738, Commd3, Gtpbp10, Ctcf, Itfg2, Tfb2m, Hdhd2, Mto1, Aasdhppt, Utp14b, Immp1l, Mtrf1,
Zc3hc1, Pdik1l, Kmt5b, Scrn3, Crnkl1, Mkks, Trim13, Pigc, Anapc5, Nme6, Cnot7, Zfp213, Utp14a, Cep76, Rnf170, Asf1a, Gin1, Mrpl1, Slc35a1, Ift70a1, Abhd10, Stam2, Cdkn2aip, Zfp595, Rbm45,
Wdr20rt, Gle1, Thumpd1, Klhl12, 2310057M21Rik, Mterf1a, Klhl9, Wdr20, Nsun3, Faim, Dcph1, Zfp607a, Zzz3, Faiml, Rprd2, Ift70a2, Slc35a5, Rchy1, Bcdin3d, Rpp14, Tasor, Brox, Taf5, Nif3l1, Micu2,
Mgme1, Arfip1, Fignl1, Gtf2e1, Ints14, Kctd18, Cul5, Ercc8, Zfp623, Zfp872, Rad17, Cnot10, Asb7, Saysd1, Adnp, Msl2, Med7, Oard1, Zfp459, Vma12, Triqk, Zfp59, Zkscan3, Dhfr, Prpsap2,
Tada1, Zbtb35, Cox11, Fpgt, Cstf1, Zfp82, Mrfap1, Zfp74, Zfp626, Cep20, Zfp260, Alkbh4, Fastkd3, Tdp2, Exo5, Fancf, Ap5m1, Zfy1, Zfp94, Gopc, Zfp182, Sec22a, Zfp212, Cmtr2, Zik1,
Cfap418, Ift80, Parg, Mettl25, Zfp457, Helq, Ccdc77, Setdb2, Epc1, Gtf3c3, Slc35b3, Smarce1, Zfp30, Cdc40, Rbak, Atf7ip, Etaa1, Nup42, Mtrfr, Bbs10, Zfp729a, Zfp759, Zfp830, Cyp20a1, Acvr2a,
Zbtb14, Pigb, Gtf2h1, Zfp78, Zfp112, Zbtb24, Vps33a, Tia1, Cog2, Dck, Osgepl1, Zfp786, Jkamp, Zfp174, Bicral, Nsl1, Tceal8, Zfp712, Zmym1, Pex11b, Casp6, Pus7l, Arv1, Zfp37, Zfp458,
Zbtb6, Setd4, Alkbh8, Zfp729b, Zfp329, Ttc5, Alg10, Palb2, Nfyc, Edrf1, Elmod2, Zfp661, Zfp748, C2cd5, Zfp879, Rmnd1, Zfp606, Vps50, Dph5, Polr3f, Mettl18, Togaram1, Coa5, Gabpa, Yae1d1,
Kat14, Zfp780b, Saxo6, Nagpa, Ing3, Tmem18, Scyl3, Mrm2, Dclre1a, Appbp2, Zfp322a, Nrde2, Ankrd49, Tfcp2, Caap1, Orc5, Rbl1, Fam217b, Spast, Plrg1, Esco1, Slc30a6, Pwwp2a, Commd2, Cbr4,
Obi1, Zkscan4, Mettl4, Pggt1b, Zfy2, Snx14, Cenpq, Zscan12, Rfc5, Atg4c, Zfp558, Mettl14, Rpp38, Alkbh3, Smarcad1, Rbm26, Mblac2, Inip, Ociad1, Zfp607b, Dbr1, Wdr35, Zfp850, Zfp65, Rpp30,
Kbtbd7, Tcaim, Mtres1, Rbm22, Tefm, Mrs2, Slc25a40, Wdr89, Fbxl3, Dis3l, Sass6, Acbd5, Hyls1, Fancl, Map10, Aste1, Trub1, Zswim3, Tmem69, Thap1, Gtpbp8, Zfp953, Mrpl35, Pex2, Zfp790,
Ift70b, Trappc13, Timm21, Mindy3, Ppcs, Nol11, 1110059E24Rik, Aasdh, Poc5, Fundc1, Jkampl, Rmi1

Transcription factor: Zfp180 (zinc finger protein 180)
